Phenotype: abnormal craniofacial development
Species: Mus musculus
Database: Mouse Genome Informatics, Mammalian Phenotype annotations of single-gene genotypes
Description: anomaly in the process of forming the face and/or cranium
Identifier: MP:0003935
Parent terms: is a abnormal craniofacial morphology
Child terms with annotated genes: abnormal tooth development (111); abnormal pharyngeal arch morphology (177); abnormal nasal capsule morphology (19); abnormal Reichert's cartilage morphology (3); abnormal Meckel's cartilage morphology (41); abnormal nasal placode morphology (14); abnormal nasal pit morphology (10); craniofacial asymmetry (7); abnormal palate development (134); abnormal frontonasal prominence morphology (15); abnormal lateral nasal prominence morphology (10); abnormal medial nasal prominence morphology (11); abnormal mandibular prominence morphology (11); abnormal maxillary prominence morphology (13); abnormal otic pit morphology (3); abnormal otic placode morphology (1); abnormal optic pit morphology (4)
Further genes annotated only to more specific terms: 393

Genes whose perturbation gives this phenotype (50):
- Alx3 (aristaless-like homeobox 3): Alx3<tm1Hubr>/Alx3<tm1Hubr> PMID:20534379
- Bmp7 (bone morphogenetic protein 7): Bmp7<tm1.2Dgra>/Bmp7<tm1.2Dgra> PMID:19127565
- Cdon (cell adhesion associated, oncogene regulated): Cdon<tm1Rsk>/Cdon<tm1Rsk> PMID:21183473
- Chuk (conserved helix-loop-helix ubiquitous kinase): Chuk<tm1Mka>/Chuk<tm1Mka> PMID:22366192
- Csgalnact1 (chondroitin sulfate N-acetylgalactosaminyltransferase 1): Csgalnact1<tm1.1Migar>/Csgalnact1<tm1.1Migar> PMID:30459452
- Ctnnb1 (catenin beta 1): Ctnnb1<tm1Kba>/Ctnnb1<tm1Kba> PMID:22190459; Ctnnb1<tm1.2Wvv>/Ctnnb1<tm1.2Wvv> PMID:21307168
- Dkk1 (dickkopf WNT signaling pathway inhibitor 1): Dkk1<tm1Lmgd>/Dkk1<tm1Lmgd> PMID:11702953
- Dlx5 (distal-less homeobox 5): Dlx5/Dlx6<tm1Levi>/Dlx5/Dlx6<tm1Levi> PMID:12112878; Dlx5<tm1Levi>/Dlx5<tm1Levi> PMID:10433909; Dlx5<tm1Jlr>/Dlx5<tm1Jlr> PMID:12533617
- Dlx6 (distal-less homeobox 6): Dlx5/Dlx6<tm1Levi>/Dlx5/Dlx6<tm1Levi> PMID:12112878
- Eng (endoglin): Eng<tm1Mle>/Eng<tm1Mle> PMID:10562296
- Eya1 (EYA transcriptional coactivator and phosphatase 1): Eya1<tm1Rilm>/Eya1<tm1Rilm> PMID:21364285
- Fgf8 (fibroblast growth factor 8): Fgf8<tm1.1Mrt>/Fgf8<tm1.2Mrt> PMID:9462741
- Foxa2 (forkhead box A2): Foxa2<tm2(cre/Esr1*)Moon>/Foxa2<tm2(cre/Esr1*)Moon> PMID:18161057
- Foxc1 (forkhead box C1): Foxc1<ch>/Foxc1<ch>
- Frem2 (Fras1 related extracellular matrix protein 2): Frem2<my>/Frem2<my>
- Gli3 (GLI-Kruppel family member GLI3): Gli3<Xt-J>/Gli3<Xt-J> PMID:8387379
- Grhl3 (grainyhead like transcription factor 3): Grhl3<tm1Bogi>/Grhl3<+> PMID:24360809
- Hectd1 (HECT domain E3 ubiquitin protein ligase 1): Hectd1<opm>/Hectd1<opm> PMID:17442300; Hectd1<Gt(XC266)Byg>/Hectd1<Gt(XC266)Byg> PMID:17442300
- Hic1 (hypermethylated in cancer 1): Hic1<tm1Sbb>/Hic1<tm1Sbb> PMID:10655551
- Irf6 (interferon regulatory factor 6): Irf6<tm1Mjd>/Irf6<tm1Mjd> PMID:22366192; Irf6<Gt(OST398253)Lex>/Irf6<+> PMID:24360809
- Itgav (integrin alpha V): Itgav<tm1Hyn>/Itgav<tm1Hyn> PMID:9827803
- Lemd2 (LEM domain containing 2): Lemd2<Gt(DD0639)Wtsi>/Lemd2<Gt(DD0639)Wtsi> PMID:25790465
- Men1 (multiple endocrine neoplasia 1): Men1<tm1Ctre>/Men1<tm1Ctre> PMID:11158604
- Mut1154: Mut1154/Mut1154<+>
- Nfib (nuclear factor I/B): Nfib<tm1Rmg>/Nfib<tm1Rmg> PMID:21931569
- Nodal (nodal growth differentiation factor): Nodal<tm4Rob>/Nodal<tm4Rob> PMID:12842913
- Otx2 (orthodenticle homeobox 2): Otx2<tm1(OTX1)Asim>/Otx2<tm1(OTX1)Asim> PMID:9811592
- Pak1ip1 (PAK1 interacting protein 1): Pak1ip1<mray>/Pak1ip1<mray> PMID:23935987
- Pax6 (paired box 6): Pax6<4Neu>/Pax6<4Neu> PMID:11779807
- Pcnt (pericentrin (kendrin)): Pcnt<Gt(RRU388)Byg>/Pcnt<Gt(RRU388)Byg> PMID:25220058
- Por (cytochrome p450 oxidoreductase): Por<tm1Cbk>/Por<tm1Cbk> PMID:11742006
- Rdh10 (retinol dehydrogenase 10 (all-trans)): Rdh10<tm1.1Ics>/Rdh10<tm1.1Ics> PMID:21930923; Rdh10<tm2Ics>/Rdh10<tm2Ics> PMID:21930923
- Rev3l (REV3 like, DNA directed polymerase zeta catalytic subunit): Rev3l<tm1Rwd>/Rev3l<tm1Rwd> PMID:11050392
- Ror2 (receptor tyrosine kinase-like orphan receptor 2): Ror2<tm1Ymi>/Ror2<tm1Ymi> PMID:14745966
- Rpsa (ribosomal protein SA): Rpsa<tm1Ells>/Rpsa<+>
- Sfn (stratifin): Sfn<Er>/Sfn<Er> PMID:6746880
- Slc39a1 (solute carrier family 39 (zinc transporter), member 1): Slc39a1<tm1.1Gka>/Slc39a1<tm1.1Gka> PMID:16652366
- Slc39a4 (solute carrier family 39 (zinc transporter), member 4): Slc39a4<tm1Gka>/Slc39a4<+> PMID:17483098
- Sp8 (trans-acting transcription factor 8): Sp8<tm1Smb>/Sp8<tm1Smb> PMID:23872235
- Supv3l1 (suppressor of var1, 3-like 1 (S. cerevisiae)): Supv3l1<tm1Jkl>/Supv3l1<tm1Jkl> PMID:17961633
- Tbx1 (T-box 1): Tbx1<tm1Bld>/Tbx1<tm7.1Bld> PMID:21107579; Tbx1<tm1Bld>/Tbx1<tm8.1Bld> PMID:21107579
- Tcf7l2 (transcription factor 7 like 2, T cell specific, HMG box): Tcf7l2<tm1Cle>/Tcf7l2<tm1Cle> PMID:12907761
- Tcof1 (treacle ribosome biogenesis factor 1): Tcof1<tm1Mjd>/Tcof1<+> PMID:10888597
- Tfap2a (transcription factor AP-2, alpha): Tfap2a<tm1Hsv>/Tfap2a<tm1Hsv> PMID:11744375; Tfap2a<tm1.1Hsv>/Tfap2a<tm1.1Hsv> PMID:11744375; Tfap2a<tm1Will>/Tfap2a<tm2.1Will> PMID:25381013
- Thap11 (THAP domain containing 11): Thap11<em1Poche>/Thap11<em1Poche> PMID:35013307
- Trp63 (transformation related protein 63): Trp63<tm1Sin>/Trp63<tm1Sin> PMID:22274697
- Trpm6 (transient receptor potential cation channel, subfamily M, member 6): Trpm6<tm1.1Rws>/Trpm6<tm1.1Rws> PMID:19692351
- Tulp3 (TUB like protein 3): Tulp3<tm1Jng>/Tulp3<tm1Jng> PMID:11406614
- Twsg1 (twisted gastrulation BMP signaling modulator 1): Twsg1<tm1.1Mboc>/Twsg1<tm1.1Mboc> PMID:15013800
- Wdr19 (WD repeat domain 19): Wdr19<twto>/Wdr19<twto> PMID:22228095
